microRNA set: GO0071556 integral to lumenal side of endoplasmic reticulum membrane
Species: Mus musculus
Database: miEAA, miRWalk GO mature

microRNAs (1):
mmu-miR-340-5p
